Organism: Homo sapiens
Source: ChEA3 tissue library, muscle
Content: genes co-expressed with the factor in samples of this tissue

Co-expressed genes (300):
ZNF668, FTSJ1, S100A16, PPP1R14B, ARF6, PLIN3, FADS3, CDK2AP1, MCUB, GPR153, MICAL1, CDC42EP1, PPM1F, PDLIM4, WDR5, RGMB, SH3GL1, ATOSB, PLCB3, PRELID1, IRAK1, GPRIN1, CUZD1, TCTA, TOR1A,
SFXN3, RHOA, TUBB6, ADISSP, TUBA1C, GSS, VDR, ARHGEF2, ECM1, TGOLN2, CEP170B, ACOT7, WDR46, ABHD14B, FKBP1A, ATP1B3, RAB35, ERCC2, UBE2Z, RCN3, CCIN, ARHGDIA, VCF1, AHRR, CORO7-PAM16,
SFT2D1, FN3KRP, JAM3, MGAT1, ELOVL1, PYCR3, COMMD5, IFFO1, LIMS4, DOK1, KCTD5, RIC8A, PFN1, TSPO, TBC1D2, UBTD1, ENTR1, CASS4, RP1-186E20.1, ACTR2, SH2B3, ARPC4, LOXL1, CCNY, DCTD,
SNAPC2, ERLIN1, CDK5R1, GMPPA, CCDC137, PEA15, ARL4D, LDLRAD3, TRAM2, TNFSF4, AP1S1, MCTS2, CDC42EP2, IGSF23, TAGLN2, C1orf216, CD82, CD151, SPATS2L, RALB, C11orf24, SMPD2, FN1, RRAS2, PPP1R18,
OXCT2, DPP3, NIBAN2, TMEM214, WWTR1, RGS19, EFHD2, MAP1A, DIMT1, IMPDH1, SNX17, DBH, KRT80, SEC14L2, TPD52L2, FAM3C, SERPINB8, YWHAB, HARS1, YIF1B, BCL2L1, COPRS, MYOF, ADAMTS2, TRAPPC3,
MSN, PVR, PPME1, GNG10, ERGIC1, MYO1C, STK10, CAMK2N2, SLC71A2, ITPA, MFSD2A, EMP3, HHAT, SHC1, TRMT61A, RP11-163O19.8, PARVA, MFSD12, GRAMD2B, TMEM50A, CHRNA1, RAB5C, CLIC4, SHKBP1, MMP17,
ZFP69B, QSOX2, HES6, THSD1, CHD3, FSTL3, DDX27, COMT, JPT1, MPG, PORCN, AC108463.2, CAP1, EBNA1BP2, ADGRE5, CORO1C, DYNC2I2, ACTB, BYSL, CAPNS1, TLCD1, NCBP2, KCNH1, NME1, CSGALNACT2,
ANO10, TMED9, ALPL, PSME3, PHETA2, GNAI2, NQO1, SLC35B2, NDST1, GFUS, BRMS1, DTD1, RNPEP, PLP2, STYK1, UCK2, SERINC2, RAB11FIP5, CDC25B, PES1, CFL1, ACTN4, DOK3, TSHZ3, TEKTIP1,
TMEM54, FERMT3, BICD2, VAMP3, SH3BGRL3, OAZ1, RP11-1166P10.1, KRT8P14, GAS2L1, NACC1, LCE3A, AIDA, DNAJC5, RP11-686D22.3, POLR3H, NCLN, MYMK, TSLIG3A, ADGRA1, SIGMAR1, GPR176, C6orf15, SLC35C1, B3GAT3, VKORC1,
ELF4, MICALL1, NAT9, SEMA7A, AC093616.4, LRRC59, TAMALIN, PI4K2A, BACE2, STX2, DEPDC7, EIF2B1, PNPLA3, NPAS1, ZDHHC5, CCDC54, S100A5, GNB1, CIB1, KPRP, APMAP, CDH15, CLIC1, BOK, ACTR3,
STC2, KDELR2, PRR7, HEYL, MYDGF, SYDE1, SPATA9, SIX2, ABLIM3, NCDN, CLPTM1L, PIAS3, GAR1, BUB3, SLBP, CORO7, RMDN3, GLTP, ARPC1B, CMPK1, ERFE, ANXA2P2, FYN, TMEM256-PLSCR3, VOPP1,
IKBKG, GORASP2, CTSZ, MYD88, GARS1, GRB2, KLF16, ROBO3, TRIM8, C1QL4, KMT5A, EIF5A, AP2S1, ADAMTS7, MTHFD1L, UTS2R, BAX, CALU, YKT6, CH507-42P11.2, MYL12B, RAB14, PPP1CA, PRKCD, IPO4

Transcription factor: VAX2 (ventral anterior homeobox 2)
